Organism: Homo sapiens
Source: Gene Ontology annotations
Aspect: molecular function
Evidence codes: EXP inferred from experiment; IEA electronic annotation; ISS sequence or structural similarity

Genes annotated directly (6):
- ASH1L (ASH1 like histone lysine methyltransferase): enables, EXP PMID:21239497; IEA
- NSD2 (nuclear receptor binding SET domain protein 2): enables, IEA
- PRDM9 (PR/SET domain 9): enables, EXP PMID:24634223; EXP PMID:27129774; IEA
- SETD2 (SET domain containing 2, histone lysine methyltransferase): enables, EXP PMID:23043551; EXP PMID:27474439; IEA
- SETD5 (SET domain containing 5): enables, IEA; ISS
- SMYD5 (SMYD family member 5): enables, IEA; ISS

GO term: histone H3K36 trimethyltransferase activity
Catalysis of the reaction: L-lysyl36-[histone H3] + 3 S-adenosyl-L-methionine = 3 H+ + N6,N6,N6-trimethyl-L-lysyl36-[histone H3] + 3 S-adenosyl-L-homocysteine. This reaction is the successive addition of three methyl groups to the lysine residue at position 36 of histone H3, producing histone H3K36me3.
Identifier: GO:0140955
Synonyms: histone H3K36 mono/di/trimethylase activity; histone H3K36 trimethylase activity; histone lysine N-trimethyltransferase activity (H3-K36 specific)
Parent terms: is a histone H3K36 methyltransferase activity
